Curated Gene Ontology annotations of one organism
Evidence codes: EXP inferred from experiment; ISS sequence or structural similarity; ND no data

cellular_component (cellular component, GO:0005575)
- Mfer_0076 (Uncharacterized protein Mfer_0076): is active in, ND

L-malate dehydrogenase (NAD+) activity (molecular function, GO:0030060)
- mdh (L-sulfolactate dehydrogenase): enables, EXP PMID:11451450; enables, EXP PMID:10850983

L-malate dehydrogenase (NADP+) activity (molecular function, GO:0046554)
- mdh: enables, EXP PMID:10850983

coenzyme-B sulfoethylthiotransferase activity (molecular function, GO:0050524)
- mrtB (Methyl-coenzyme M reductase II subunit beta): enables, ISS
- mrtA (Methyl-coenzyme M reductase II subunit alpha): enables, ISS
- mrtG (Methyl-coenzyme M reductase II subunit gamma): enables, ISS

molecular_function (molecular function, GO:0003674)
- Mfer_0076: enables, ND

biological_process (biological process, GO:0008150)
- Mfer_0076: involved in, ND

Organism: Methanothermus fervidus DSM 2088
